Organism: Homo sapiens
Source: Harmonizome dataset InterPro Predicted Protein Domain Annotations
Set type: protein domain
Association: protein-protein domain associations by sequence similarity to domain signatures
Measurement: association by computational motif search

Genes (13):
HSPA13, HSPA14, HSPA1A, HSPA1L, HSPA2, HSPA4, HSPA4L, HSPA5, HSPA6, HSPA8, HSPA9, HSPH1, HYOU1

Set: Heat shock protein 70 family
Link: https://www.ebi.ac.uk/interpro/entry/IPR013126
